Disease: Diamond-Blackfan anemia 10
Species: Homo sapiens
Database: GenCC gene-disease validity submissions
Identifier: MONDO:0013217

Genes (1):
- RPS26 (ribosomal protein S26): strong (autosomal dominant, Labcorp Genetics (formerly Invitae)) PMID:20116044 PMID:23718193; strong (autosomal dominant, PanelApp Australia) PMID:20116044 PMID:23812780; definitive (autosomal dominant, G2P) PMID:20116044 PMID:24675553
